# dopaminergic neuron(WBbt:0006746)

Organism: Caenorhabditis elegans
Source: WormEnrichr library Anatomic Associations WormBase 2018
Set type: genes associated with an anatomical structure

Genes (107):
pkd-2, cat-1, ten-1, F08G12.1, mec-6, tba-9, snf-3, mab-21, cle-1, gpa-14, unc-115, che-13, unc-53, bas-1, ztf-6, ast-1, sulp-2, nhr-67, exp-1, asic-1, mir-124, ceh-20, tub-1, hlh-25, ace-1,
ceh-13, daf-25, arl-6, ins-2, egl-36, skn-1, bbs-8, octr-1, sop-3, unc-73, mtm-9, smf-1, cat-4, ceh-40, tbb-4, ncr-1, arrd-17, unc-9, dyf-6, egl-43, bbs-5, fmi-1, cat-2, ldb-1, twk-46,
gpa-16, hlh-13, daf-7, srab-12, fax-1, lov-1, trpa-1, arl-13, bbs-2, vem-1, smf-2, mab-3, dat-1, unc-130, mapk-15, inx-7, dmd-3, nphp-1, inx-12, ceh-10, atat-2, inx-3, pkc-1, ida-1, qdpr-1,
cam-1, sng-1, mab-23, ceh-43, efhc-1, tiam-1, dop-2, ptc-3, che-3, dyf-11, osm-12, gly-2, bbs-1, osm-6, sin-3, mab-20, pdf-1, pnc-1, trp-4, unc-32, tyra-3, flp-22, osm-5, sax-3, nas-3,
eat-20, nid-1, unc-103, tsp-17, unc-47, che-2, che-7
